# optic atrophy 1

Organism: Homo sapiens
Source: Rat Genome Database disease ontology annotations
Evidence codes: EXP inferred from experiment; IAGP association of genotype and phenotype; ISO sequence orthology; ISS sequence or structural similarity

An optic atrophy characterized by early childhood onset of visual impairment, temporal optic disc pallor, color vision deficits, and centrocecal scotoma of variable density that has material basis in heterozygous mutation in the OPA1 gene on chromosome 3q29.

Genes annotated directly (2):
- WFS1 (wolframin ER transmembrane glycoprotein): IAGP PMID:21538838
- OPA1 (OPA1 mitochondrial dynamin like GTPase): EXP from CTD PMID:19900585; IAGP from ClinVar; IAGP from OMIM; 20 more

Identifier: DOID:0111441
Synonyms: AUTOSOMAL DOMINANT OPTIC ATROPHY CLASSIC FORM; autosomal dominant optic atrophy Kjer type; dominant optic atrophies; Dominant Optic Atrophy; hereditary optic atrophy, autosomal dominant; hereditary optic atrophy, dominant
Parent terms: is a autosomal dominant disease; is a mitochondrial metabolism disease; is a Hereditary Optic Atrophies
